Gene list: PMC10466072__F9
Species: Homo sapiens
Database: Harmonizome dataset PFOCR Pathway Figure Associations 2024
Description: Schematic diagram (Pathway Figure Optical Character Recognition, )
Study: PMC10466072
Link: https://pfocr.wikipathways.org/figures/PMC10466072__F9.html
Set type: pathway
Association: protein-pathway associations extracted from figures in published literature
Measurement: association by literature curation

Genes (9):
- CDH1 (cadherin 1)
- SAV1 (salvador family WW domain containing protein 1)
- CDK6 (cyclin dependent kinase 6)
- MST1 (macrophage stimulating 1)
- LATS2 (large tumor suppressor kinase 2)
- LATS1 (large tumor suppressor kinase 1)
- RASSF1 (Ras association domain family member 1)
- CDK4 (cyclin dependent kinase 4)
- PTEN (phosphatase and tensin homolog)
